Gene list: membrane biogenesis
Species: Homo sapiens
Database: Harmonizome dataset GO Biological Process Annotations 2025
Description: A cellular process that results in the biosynthesis of constituent macromolecules, assembly, and arrangement of constituent parts of a membrane. (Gene Ontology, GO_0044091)
Link: http://amigo.geneontology.org/amigo/term/GO:0044091
Set type: biological process
Association: gene-biological process associations from curated gene annotations
Measurement: association by literature curation

Genes (8):
ANK3 CLIP3 PEX16 PEX19 SERINC1 SPTBN1 TLCD1 TLCD2
